negative regulation of G protein-coupled receptor internalization
Macaca mulatta, Gene Ontology annotations

Any process that stops, prevents or reduces the frequency, rate or extent of G protein-coupled receptor internalization.

Identifier: GO:1904021
Synonyms: down regulation of G-protein coupled receptor internalization; down-regulation of G-protein coupled receptor internalization; downregulation of G-protein coupled receptor internalization; negative regulation of G-protein coupled receptor internalization
Parent terms: is a negative regulation of receptor internalization; is a regulation of G protein-coupled receptor internalization
Regulates: negatively regulates G protein-coupled receptor internalization
Aspect: biological process
Evidence codes: IEA electronic annotation

Genes annotated directly (2):
- NECAB2 (N-terminal EF-hand calcium binding protein 2): involved in, IEA
- UBQLN2 (ubiquilin 2): involved in, IEA
